# Abnormal mandible morphology

Organism: Homo sapiens
Source: Human Phenotype Ontology gene annotations
Further genes annotated only to more specific terms: 1166

Any abnormality of the mandible, the bone of the lower jaw.

Genes with this phenotype in their diseases (3):
- NOTCH2 (notch receptor 2): Hajdu-Cheney syndrome (ORPHA:955, frequent)
- PIK3R1 (phosphoinositide-3-kinase regulatory subunit 1): SHORT syndrome (ORPHA:3163, occasional)
- SH3BP2 (SH3 domain binding protein 2): Cherubism (ORPHA:184, very frequent)

Identifier: HP:0000277
Synonyms: Abnormality of the lower jaw bone; Abnormality of the mandible
Parent terms: is a Abnormal jaw morphology
Child terms with annotated genes: Trismus (15); Retrognathia (403); Mandibular prognathia (226); Recurrent mandibular subluxations (1); Obtuse angle of mandible (3); Mandibular osteomyelitis (3); Aplasia/Hypoplasia of the mandible (889); Fibrous syngnathia (1); Midline defect of mandible (3); Abnormality of the temporomandibular joint (20); Narrow jaw (4); Broad jaw (7); Mandibular osteolysis (1); Increased size of the mandible (2); Giant cell granuloma of mandible (1); Mandibular pain (3); Abnormal mandibular ramus morphology (6); Abnormal mandible condylar process morphology (3); Thickened cortex of the mandible (1)
